Rcn2
Mus musculus, miEAA, NPInter mature

microRNAs (18):
mmu-miR-376c-3p, mmu-miR-543-3p, mmu-miR-26b-3p, mmu-miR-223-3p, mmu-miR-1958, mmu-miR-22-3p, mmu-miR-679-5p, mmu-miR-193a-3p, mmu-miR-881-3p, mmu-miR-1930-5p, mmu-miR-1192, mmu-miR-466f-3p, mmu-miR-1969, mmu-miR-382-3p, mmu-miR-450b-3p, mmu-miR-26a-5p, mmu-miR-495-3p, mmu-miR-704
